Priapulus caudatus: curated Gene Ontology annotations
Source: UniProt-GOA
Evidence codes: ISS sequence or structural similarity

mitochondrial inner membrane (cellular component, GO:0005743)
- mt:Cyt-b (Cytochrome b): located in, ISS
